DisGeNET Gene-Disease Associations
Organism: Homo sapiens
Source: Harmonizome
Gene-disease associations sourced from curated repositories, GWAS catalogues, animal models and the scientific literature

IL2RG, RAG1 (Immune Deficiency Disease)
PTH (Primary Hypoparathyroidism)
CUL4B, GLDC (Aggressive Outburst)
AMPH (Aortic Angiosarcoma)
PSEN1, PSENEN (Perifolliculitis; Inflammation surrounding hair follicles. (Human Phenotype Ontology, HP_0012322))
CTNNB1 (Pancreaticobiliary Malunion)
SDHD (Cauda Equina Paraganglioma)
GBA3, POMC, PRKCD, SERPINA6, SMS (Recurrent Cushing Disease)
AKT1, CD34, HMGA2, MED12 (Hydropic Leiomyoma)
CD46, CRP, HLA-DRB1, IDO1, IL17A, STAR (Ankle Arthritis)
NUMA1, RARA (Abnormal Granulocytopoietic Cell Morphology)
LBR, LFNG (Supernumerary Vertebral Ossification Centers; Three ossification sites are present in typical vertebral bodies (C3-L5): a single ossification center in the vertebral body, and one each in the two neural arches. This term applies if there are additional vertebral ossification centers present during the development and maturation of the spine. (Human Phenotype Ontology, HP_0004598))
SST (Ectopic Pituitary Adenoma)
ATP7A, COL2A1, FGFR2, FLNB (Abnormality Of Fibula Morphology)
PLXNA2, RS1 (Macular Schisis)
F11R, GDNF, KATNB1, SLC6A2, TSTD1 (Impairment Of Attention)
BMPR1B, DMP1, GDF5 (Fibular Hypoplasia And Complex Brachydactyly; An autosomal recessive disease that is characterised by severe reduction or absence of the fibula and complex brachydactyly. (Human Disease Ontology, DOID_0050790))
FOXL2 (Bpes Without Ovarian Failure)
NEB, RYR1 (Sternocleidomastoid Amyotrophy)
FGFR2 (Metopic Depression)
MYH2, RYR1 (Total Ophthalmoplegia)
FBN1 (Stiff Skin Syndrome)
KRAS (Primary Low Grade Serous Adenocarcinoma Of Ovary)
ARSD, NLGN4X, OXTR (Atypical Autism; An autism spectrum disorder that involves some autistic symptoms occuring after age 3 with an abscence of all the traits necessary for a diagnosis of autism. (Human Disease Ontology, DOID_0060042))
CCR8, IL5 (Allergic Enteritis)
ACAD8, ACADSB, AUH, DHCR7, HMGCS2 (3-Hydroxy-3-Methylglutaryl-Coa Synthase 2 Deficiency)
KRT1, KRT10, KRT2 (Congenital Reticular Ichthyosiform Erythroderma)
CD274, SLC25A16 (Metastatic Basal Cell Carcinoma)
HMGA2 (Lipoma Of Breast)
FOXG1 (14Q12 Microdeletion Syndrome)
